GDP-mannose hydrolase activity
Sus scrofa, Gene Ontology annotations

Catalysis of the reaction: GDP-mannose + H2O = GMP + mannose-1-phosphate.

Identifier: GO:0052751
Parent terms: is a pyrophosphatase activity
Aspect: molecular function
Evidence codes: IBA biological aspect of ancestor

Genes annotated directly (1):
- NUDT22 (nudix hydrolase 22): enables, IBA
